HPO Gene-Disease Associations
Organism: Homo sapiens
Source: Harmonizome
Phenotype-causing gene mutations of human phenotypes from disease knowledgebases

SDHD (intestinal carcinoid)
HCRT (paroxysmal drowsiness; Attacks of disabling daytime drowsiness and low alertness. (Human Phenotype Ontology, HP_0002330))
COL2A1, EIF2AK3, MATN3, RPS6KA3, SEC23A, ZBTB20 (narrow iliac wings; Decreased width of the wing (or ala) of the ilium (which is the large expanded portion which bounds the greater pelvis laterally). (Human Phenotype Ontology, HP_0002868))
MLH1, MSH2, PKD1, PTEN, RET, UBR1 (colonic diverticulosis; The presence of multiple diverticula of the colon. (Human Phenotype Ontology, HP_0002253))
SNCA, SNCB (fluctuations in consciousness)
GLI2, GLI3, PROP1, PTCH1, SOX3 (panhypopituitarism)
ATP7B (kayser-fleischer ring; Grey-green or brownish-pigmented ring in the deep epithelial layers at the outer border of the cornea. (Human Phenotype Ontology, HP_0200032))
TBX15 (prominent coccyx)
ESCO2, RECQL4 (midface capillary hemangioma)
TRPV4 (flared humeral metaphysis; Flaring (increase of width with a splayed appearance) of the humeral metaphysis. (Human Phenotype Ontology, HP_0003911))
SH2D1A (fulminant hepatitis; Acute hepatitis complicated by acute liver failure with hepatic encephalopathy occurring less than 8 weeks after the onset of jaundice. (Human Phenotype Ontology, HP_0004787))
HOXD13, LMBR1 (supernumerary metacarpal bones; The presence of more than the normal number of metacarpal bones. (Human Phenotype Ontology, HP_0005917))
GNAS (prolactin excess)
GPX1 (neonatal hyperbilirubinemia; A pigmentation disease characterized by a high level of bilirubin in the blood, causing a yellowing of the skin and other tissues of a newborn infant. (Human Disease Ontology, DOID_2383))
FGFR1, FGFR2, HOXA13 (hallux varus; Medial deviation of the great toe owing to a deformity of the great toe joint causing the hallux to deviate medially. (Human Phenotype Ontology, HP_0008080))
PLCG2, SFTPC, STAT3, TERC (interstitial pneumonitis)
KCNMA1 (eeg with spike-wave complexes (>3.5 hz); The presence of complexes of spikes and waves (>3.5 Hz) in electroencephalography (EEG). (Human Phenotype Ontology, HP_0010849))
ECE1 (contractures of the interphalangeal joint of the thumb; Chronic loss of joint motion of the interphalangeal joint of the thumb due to structural changes in non-bony tissue. This joint is also called Articulatio interphalangealis pollicis. (Human Phenotype Ontology, HP_0009626))
JAK2 (budd-chiari syndrome)
INPP5E (occipital myelomeningocele)
KANSL1 (broad chin; Increased width of the midpoint of the mandible (mental protuberance) and overlying soft tissue. (Human Phenotype Ontology, HP_0011822))
SOX9 (poorly ossified vertebrae; Decreased ossification of the vertebral bodies. (Human Phenotype Ontology, HP_0100856))
CAV3, CLCN1, CAVIN1, SCN4A (percussion myotonia; A localized myotonic contraction in a muscle in reaction to percussion (tapping with the examiner's finger, a rubber percussion hammer, or a similar object). (Human Phenotype Ontology, HP_0010548))
APC, AXIN2, BMPR1A, MUTYH (adenomatous colonic polyposis; Presence of multiple adenomatous polyps in the colon. (Human Phenotype Ontology, HP_0005227))
B4GALT7, MTM1 (slender toe; Digits are disproportionately narrow (reduced girth) for the hand/foot size or build of the individual. (Human Phenotype Ontology, HP_0011308))
RNU4ATAC (bowed humerus; A bending or abnormal curvature of the humerus. (Human Phenotype Ontology, HP_0003865))
CYP27A1, LDLRAP1, TTPA (tendon xanthomatosis; The presence of xanthomas (intra-and extra-cellular accumulations of cholesterol) extensor tendons (typically over knuckles, Achilles tendon, knee, and elbows). (Human Phenotype Ontology, HP_0010874))
GJA1, HDAC4, SRCAP (broad columella; Increased width of the columella. (Human Phenotype Ontology, HP_0010761))
TSC1, TSC2 (cortical tubers; Cortical tubers in the brain are hamartomatous lesions typically located at the gray-white matter interface, commonly in the frontal and parietal lobes. Cortical tubers are composed of abnormal glial and neural cells, and the size, number, and location vary among patients. (Human Phenotype Ontology, HP_0009717))
GDF5, HOXA13, NKX3-2, PCNT, RAB23, SALL1 (pseudoepiphyses)
